# EGR3 (early growth response 3)

Organism: Homo sapiens
Source: ChEA3 tissue library, prostate
Content: genes co-expressed with the factor in samples of this tissue

Co-expressed genes (300):
NR4A3, EGR2, ZFP36, EGR1, FOSB, NR4A1, ZNF331, KLF2, ATF3, AC009060.1, MIDEAS, FOSL2, NR4A2, PER2, RP11-631M6.3, HIC1, SLC2A3, CRISPLD2, BTG2, VMP1, PCSK7, SYNE1, TRIB1, SMG6, ADAMTS4,
METTL21A, FOS, TSC22D2, ATXN1, CFLAR, STAG3, AOPEP, JUNB, CSRNP1, RASGEF1B, REV3L, PHLDB1, NHSL2, ETF1P2, DIP2C-AS1, PIEZO2, ACOT11, GPRASP1, AP000347.2, SMG1P7, COL4A3, NFKBIZ, TSSC2, PPP1R12B, ITGA5,
SETBP1, SYNPO2, NPIPB4, SOCS3, SPATA31G1, ARID1B, TNS1, SYTL4, AC073333.1, AL136097.1, TCF7, ATXN3, AC010240.2, SHROOM4, MMP19, MAML2, CSPG4P12, WTIP, GTF2IRD2, PLEKHG2, COL4A4, AKNA, ENOSF1, C2CD3, HADHAP1,
HELB, CARINH, NDEL1, DLC1, RP11-437B10.1, SPACA6, STARD9, ZNF532, PDLIM3, CACNA1C, AC010970.2, MAGI2, PREX2, SPDYE16, REL, ZNF875, RRBP1, KLF9, DMD, TPCN2, PLA2R1, ANKLE1, RP11-188C12.2, ABCA8, CCDC125,
RORA, TACC2, ZNF274, GLB1L3, RP11-10O17.1, PIGL, RGPD5, POLR2J3, SLC22A20P, JUND, IRF1, ANKRD44, RREB1, UNC80, RBM47, PLEKHM1P1, LRRTM2, ZNF562, TRIM56, ADAMTSL4, CGNL1, LRCH3, TRANK1, AC017081.1, AC017081.3,
ZNF445, ZNF277, EMP1, BNC2, DUSP1, SLC25A27, KLRD1, AF111168.1, RHOB, SORBS1, BBS5, TSHZ2, MPDZ, KLF6, RPL29P14, C15orf40, AASS, UBAP1L, ARL10, TNRC6B, CHST12, ZNF483, CYB5R4, TACC1, ZNF841,
PHYKPL, ANKRD36, ZBTB20, RGPD8, TRIM38, PBX1, CSRP1, AC008810.1, AL135745.1, HOOK3, RP11-9J18.1, WDR27, AKR1B15, LARGE1, PHF21B, IGF1, APOL4, MYOCD, SECISBP2, CNKSR3, MLYCD, ZEB2, MYO1F, NFATC1, RUFY3,
CDKL5, ACACB, ECHDC2, ALPK1, ATXN7, PALLD, ZNF814, FRMD4A, LINC02898, RP11-274B21.1, PAPPA, AHI1, PLEKHA5, SAMD4B, SMAD2, GTPBP1, CA5B, MBD5, TTLL3, BAZ2B, MEIS1, SORBS2, RP11-358D17.1, MYORG, IRGQ,
MRPL37P1, FGF13, PEAK1, SCUBE3, ZNF333, PTGIS, ATP6V0E1P1, RP11-216M21.1, SLC27A1, PLAGL1, ARMCX4, NIBAN3, HYPK, TVP23C, MACF1, SHPRH, RGPD6, IQCN, DPY19L2P2, OLA1P3, FAM120B, CD93, RP11-455G16.1, RILPL2, JUN,
CEP68, ZNF354B, CHD2, MRNIP, VSTM4, FAT4, RP11-174O3.3, PDE6A, CIITA, GADD45B, TCAF2, FAM241A, RP11-452D2.2, ATP5PDP4, FAM133B, MECP2, MDM4, AL023806.1, GK5, KLF8, SCHIP1, ALG11, EFCAB12, BOC, SPDYE10,
KYNU, AC079753.4, SLC27A5, MEF2D, LPP, C4BPB, NFASC, S1PR3, SPDYA, AC004813.1, ADRA1A, INO80D, TPM1, CARD8, HLA-L, RP13-36G14.3, MAPK10, ABI2, RP11-192H23.4, SLC35E3, SNED1, ZNF587B, ERVW-1, KLHL6, SMG1,
CCN2, RBMS3, ANO7, RPGR, KCNMB1, PER1, SCN7A, ZNF655, HIF3A, FAM131A, FILIP1L, SMG1P3, PARD3B, ARL17B, ITK, GTF2IRD2B, PRSS48, ARID5A, ADGRE2, ADCY2, RP11-124L9.2, FBXO32, RP11-308D16.2, PLCL1, ACSF3
